GO term: renal D-glucose absorption
Species: Xenopus tropicalis
Database: Gene Ontology annotations
Description: A renal system process in which D-glucose is taken up from the collecting ducts and proximal and distal loops of the nephron. In non-mammalian species, absorption may occur in related structures.
Identifier: GO:0035623
Synonyms: glucose reabsorption; nephron glucose absorption; renal glucose absorption
Parent terms: is a renal absorption; is a D-glucose transmembrane transport
Aspect: biological process
Evidence codes: IBA biological aspect of ancestor

Genes annotated directly (3):
- LOC116406445 (sodium/glucose cotransporter 1-like): involved in, IBA
- slc5a1 (solute carrier family 5 member 1, gene 1): involved in, IBA
- slc5a2 (solute carrier family 5 (sodium/glucose cotransporter), member 2): involved in, IBA
